Relations of Homo sapiens VIPR1 in curated interaction databases, through Pathway Commons

VIPR1 interacts with ABCB8 (BioGRID) [PMID 33961781]; ACSL1 (BioGRID) [PMID 33961781]; ADCYAP1 (HPRD) [PMID 12429744]; AGPAT2 (BioGRID) [PMID 33961781]; AGPAT4 (IntAct/BioGRID) [PMID 28514442, 33961781]; ARFGEF3 (IntAct/BioGRID) [PMID 28514442, 33961781]; ARL6IP5 (IntAct/BioGRID) [PMID 28514442, 33961781]; ATL3 (BioGRID) [PMID 33961781]; ATP12A (BioGRID) [PMID 33961781]; ATP5F1A (BioGRID) [PMID 33961781]; ATP5F1B (IntAct/BioGRID) [PMID 28514442, 33961781]; ATP5F1C (BioGRID) [PMID 33961781]; ATP5IF1 (BioGRID) [PMID 33961781]; ATP5MC1 (BioGRID) [PMID 33961781]; ATP5MG (BioGRID) [PMID 33961781]; ATP5MJ (BioGRID) [PMID 33961781]; ATP5PB (IntAct/BioGRID) [PMID 28514442, 33961781]; ATP6AP2 (BioGRID) [PMID 33961781]; ATP6V1H (BioGRID) [PMID 33961781]; AUP1 (BioGRID) [PMID 33961781]; BDH1 (BioGRID) [PMID 33961781]; BRI3BP (BioGRID) [PMID 33961781]; BTAF1 (BioGRID) [PMID 33961781]; CALM1 (BIND) [PMID 15670850]; CALM2 (BIND/IntAct) [PMID 15670850].
VIPR1 interacts with CALM3 (BIND) [PMID 15670850]; CD47 (BioGRID) [PMID 33961781]; CDS2 (BioGRID) [PMID 33961781]; CERS2 (BioGRID) [PMID 33961781]; CFTR (BioGRID) [PMID 17110338]; CLN6 (BioGRID) [PMID 33961781]; CLPTM1L (BioGRID) [PMID 33961781]; CMTM6 (BioGRID) [PMID 33961781]; COQ8B (BioGRID) [PMID 33961781]; COX15 (BioGRID) [PMID 33961781]; CSE1L (BioGRID) [PMID 33961781]; CTPS2 (BioGRID) [PMID 33961781]; CYFIP2 (BioGRID) [PMID 33961781]; CYP2S1 (BioGRID) [PMID 33961781]; DERL2 (BioGRID) [PMID 33961781]; DHCR24 (BioGRID) [PMID 33961781]; DHRS7B (BioGRID) [PMID 33961781]; DPY19L1 (BioGRID) [PMID 33961781]; DYM (IntAct/BioGRID) [PMID 28514442, 33961781]; EARS2 (BioGRID) [PMID 33961781]; EBP (IntAct/BioGRID) [PMID 28514442]; ECHDC1 (BioGRID) [PMID 33961781]; ECPAS (BioGRID) [PMID 33961781]; EI24 (BioGRID) [PMID 33961781]; ERGIC2 (BioGRID) [PMID 33961781].
VIPR1 interacts with ERMP1 (BioGRID) [PMID 33961781]; FAM234A (BioGRID) [PMID 33961781]; FAM241A (BioGRID) [PMID 33961781]; FAM241B (BioGRID) [PMID 33961781]; FANCD2 (BioGRID) [PMID 33961781]; FASTKD1 (BioGRID) [PMID 33961781]; FDFT1 (BioGRID) [PMID 33961781]; FIRRM (BioGRID) [PMID 33961781]; GCN1 (BioGRID) [PMID 33961781]; GHITM (BioGRID) [PMID 33961781]; GLMN (IntAct/BioGRID) [PMID 28514442]; GNAI1 (HPRD) [PMID 11981043]; GNAQ (BioGRID/HPRD) [PMID 11812005]; GNAS (BioGRID) [PMID 11812005]; GPAT3 (BioGRID) [PMID 33961781]; GPAT4 (BioGRID) [PMID 33961781]; GPR89A (IntAct/BioGRID) [PMID 28514442, 33961781]; GPR89B (BioGRID) [PMID 28514442, 33961781]; GPRASP1 (HPRD) [PMID 15452121]; HACD2 (IntAct/BioGRID) [PMID 28514442, 33961781]; HLA-A (IntAct) [PMID 21414141]; HMGCR (BioGRID) [PMID 33961781]; HNRNPL (BioGRID) [PMID 28611215]; HSD17B12 (BioGRID) [PMID 33961781]; ICMT (BioGRID) [PMID 33961781].
VIPR1 interacts with IFITM1 (BioGRID) [PMID 33961781]; INTS1 (BioGRID) [PMID 33961781]; INTS2 (BioGRID) [PMID 33961781]; INTS4 (BioGRID) [PMID 33961781]; IPO11 (BioGRID) [PMID 33961781]; ITPRIPL1 (BioGRID) [PMID 33961781]; KDELR1 (BioGRID) [PMID 33961781]; KDELR2 (BioGRID) [PMID 33961781]; KDELR3 (BioGRID) [PMID 33961781]; KIAA2013 (BioGRID) [PMID 33961781]; LPCAT3 (BioGRID) [PMID 33961781]; LPGAT1 (BioGRID) [PMID 33961781]; MFSD5 (IntAct/BioGRID) [PMID 28514442, 33961781]; MICA (BioGRID) [PMID 33961781]; MPZL1 (IntAct/BioGRID) [PMID 28514442]; MSMO1 (BioGRID) [PMID 33961781]; MT-ATP8 (IntAct/BioGRID) [PMID 28514442, 33961781]; MT-CO1 (IntAct/BioGRID) [PMID 28514442]; MT-ND4 (BioGRID) [PMID 33961781]; NCSTN (BioGRID) [PMID 33961781]; NDUFAF1 (BioGRID) [PMID 33961781]; NOMO1 (BioGRID) [PMID 33961781]; NPC1 (BioGRID) [PMID 33961781]; NTSR1 (BioGRID) [PMID 33961781]; NUP205 (BioGRID) [PMID 33961781].
VIPR1 interacts with OSBPL5 (BioGRID) [PMID 33961781]; OXA1L (BioGRID) [PMID 33961781]; PANX1 (BioGRID) [PMID 33961781]; PEX3 (BioGRID) [PMID 33961781]; PFN1 (BioGRID) [PMID 10867004]; PGM3 (BioGRID) [PMID 33961781]; PIGG (BioGRID) [PMID 33961781]; PIGO (BioGRID) [PMID 33961781]; PIGU (BioGRID) [PMID 33961781]; PNPLA6 (BioGRID) [PMID 33961781]; POMK (BioGRID) [PMID 33961781]; PRDM5 (IntAct/BioGRID) [PMID 32296183]; PRKD2 (BioGRID) [PMID 33961781]; PSEN1 (BioGRID) [PMID 33961781]; PTDSS2 (BioGRID) [PMID 33961781]; PTMA (HPRD) [PMID 8886855]; RAB18 (BioGRID) [PMID 33961781]; RAMP1 (HPRD) [PMID 12446722]; RAMP2 (HPRD) [PMID 12446722]; RAMP3 (HPRD) [PMID 12446722]; RAP1B (BioGRID) [PMID 33961781]; RARS2 (BioGRID) [PMID 33961781]; REEP5 (BioGRID) [PMID 33961781]; REEP6 (IntAct/BioGRID) [PMID 28514442, 33961781]; RER1 (BioGRID) [PMID 33961781].
VIPR1 interacts with RETREG3 (BioGRID) [PMID 33961781]; RHOBTB3 (BioGRID) [PMID 33961781]; RNF13 (IntAct/BioGRID) [PMID 28514442, 33961781]; RUSF1 (BioGRID) [PMID 33961781]; SACM1L (BioGRID) [PMID 33961781]; SC5D (IntAct/BioGRID) [PMID 28514442, 33961781]; SCAMP2 (BioGRID) [PMID 33961781]; SCAMP3 (BioGRID) [PMID 33961781]; SCT (BioGRID/HPRD) [PMID 12133828]; SEC61A2 (BioGRID) [PMID 33961781]; SFXN2 (BioGRID) [PMID 33961781]; SIGMAR1 (BioGRID) [PMID 33961781]; SLC20A1 (BioGRID) [PMID 33961781]; SLC25A17 (IntAct/BioGRID) [PMID 28514442, 33961781]; SLC25A19 (BioGRID) [PMID 33961781]; SLC25A25 (BioGRID) [PMID 33961781]; SLC25A4 (BioGRID) [PMID 33961781]; SLC25A40 (BioGRID) [PMID 33961781]; SLC30A7 (BioGRID) [PMID 33961781]; SLC33A1 (BioGRID) [PMID 33961781]; SLC35E1 (BioGRID) [PMID 33961781]; SLC35F2 (BioGRID) [PMID 33961781]; SLC4A2 (BioGRID) [PMID 33961781]; SLC7A1 (BioGRID) [PMID 33961781]; SLC7A2 (IntAct/BioGRID) [PMID 28514442, 33961781].
VIPR1 interacts with SLC7A6 (BioGRID) [PMID 33961781]; SPPL3 (BioGRID) [PMID 33961781]; SRC (BioGRID) [PMID 33961781]; STARD3 (BioGRID) [PMID 33961781]; STX17 (BioGRID) [PMID 33961781]; SURF4 (BioGRID) [PMID 33961781]; SYNGR2 (IntAct/BioGRID) [PMID 28514442]; SYNJ2BP (BioGRID) [PMID 33961781]; TAP1 (BioGRID) [PMID 33961781]; TAPBP (BioGRID) [PMID 33961781]; TBC1D15 (BioGRID) [PMID 33961781]; TBRG4 (BioGRID) [PMID 33961781]; TFB2M (BioGRID) [PMID 33961781]; THADA (BioGRID) [PMID 33961781]; TIMMDC1 (BioGRID) [PMID 33961781]; TINF2 (IntAct/BioGRID) [PMID 21988832]; TM9SF1 (BioGRID) [PMID 33961781]; TM9SF4 (BioGRID) [PMID 33961781]; TMBIM6 (BioGRID) [PMID 33961781]; TMCO1 (BioGRID) [PMID 33961781]; TMED5 (BioGRID) [PMID 33961781]; TMEM126A (BioGRID) [PMID 33961781]; TMEM161A (BioGRID) [PMID 33961781]; TMEM186 (BioGRID) [PMID 33961781]; TMEM201 (BioGRID) [PMID 33961781].
VIPR1 interacts with TMEM209 (BioGRID) [PMID 33961781]; TMEM41B (BioGRID) [PMID 33961781]; TMEM70 (BioGRID) [PMID 33961781]; TMEM87A (BioGRID) [PMID 33961781]; TMEM87B (BioGRID) [PMID 33961781]; TMEM97 (IntAct/BioGRID) [PMID 28514442]; TNFAIP2 (BioGRID) [PMID 33961781]; TNPO3 (BioGRID) [PMID 33961781]; TRIM25 (BioGRID) [PMID 29117863]; TTC27 (BioGRID) [PMID 33961781]; TTI1 (BioGRID) [PMID 33961781]; TTYH3 (BioGRID) [PMID 33961781]; TUBGCP3 (BioGRID) [PMID 33961781]; TVP23C (BioGRID) [PMID 33961781]; UBE3C (BioGRID) [PMID 33961781]; UNC93B1 (BioGRID) [PMID 33961781]; VIP (HPRD) [PMID 15247290]; VKORC1L1 (BioGRID) [PMID 33961781]; VPS51 (BioGRID) [PMID 33961781]; WASL (BioGRID) [PMID 10867004]; WLS (BioGRID) [PMID 33961781]; XPO1 (BioGRID) [PMID 33961781]; XPO5 (BioGRID) [PMID 33961781]; XPO6 (IntAct/BioGRID) [PMID 28514442, 33961781]; YIF1B (BioGRID) [PMID 33961781].
VIPR1 interacts with YIPF3 (IntAct/BioGRID) [PMID 28514442, 33961781]; YIPF5 (BioGRID) [PMID 33961781]; YIPF6 (BioGRID) [PMID 33961781]; ZDHHC13 (BioGRID) [PMID 33961781]; ZDHHC17 (BioGRID) [PMID 33961781].